# negative regulation of hemostasis

Organism: Rattus norvegicus
Source: Gene Ontology annotations
Aspect: biological process
Evidence codes: ISO sequence orthology

Any process that stops, prevents or reduces the frequency, rate or extent of hemostasis.

Genes annotated directly (1):
- Comp (cartilage oligomeric matrix protein): acts upstream of or within, ISO

Further genes annotated to more specific terms (41):
- Prkcd (protein kinase C, delta)
- Vtn (vitronectin)
- Tmx1 (thioredoxin-related transmembrane protein 1)
- F11 (coagulation factor XI)
- Gp1ba (glycoprotein Ib platelet subunit alpha)
- Thbd (thrombomodulin)
- Anxa5 (annexin A5)
- Serpine2 (serpin family E member 2)
- Kng2 (kininogen 2)
- F12 (coagulation factor XII)
- Proc (protein C, inactivator of coagulation factors Va and VIIIa)
- Alox12 (arachidonate 12-lipoxygenase, 12S type)
- Apoh (apolipoprotein H)
- Adamts18 (ADAM metallopeptidase with thrombospondin type 1 motif, 18)
- Kng1 (kininogen 1)
- Pdgfra (platelet derived growth factor receptor alpha)
- Adtrp (androgen-dependent TFPI-regulating protein)
- Pdgfa (platelet derived growth factor subunit A)
- Tfpi (tissue factor pathway inhibitor)
- Klkb1 (kallikrein B1)
- Sh2b3 (SH2B adaptor protein 3)
- Serpine1 (serpin family E member 1)
- Kng2l1 (kininogen 2-like 1)
- Apoe (apolipoprotein E)
- Prkg1 (protein kinase cGMP-dependent 1)
- C1qtnf1 (C1q and TNF related 1)
- Fgb (fibrinogen beta chain)
- Gp5 (glycoprotein V (platelet))
- F2 (coagulation factor II, thrombin)
- Tspan8 (tetraspanin 8)
- Pdgfb (platelet derived growth factor subunit B)
- Pf4 (platelet factor 4)
- Plau (plasminogen activator, urokinase)
- Plg (plasminogen)
- Cd9 (CD9 molecule)
- Fga (fibrinogen alpha chain)
- Cpb2 (carboxypeptidase B2)
- Ceacam1 (CEA cell adhesion molecule 1)
- Fgg (fibrinogen gamma chain)
- Ubash3b (ubiquitin associated and SH3 domain containing, B)
- Anxa2 (annexin A2)

Identifier: GO:1900047
Synonyms: down regulation of hemostasis; down-regulation of hemostasis; downregulation of hemostasis
Parent terms: is a negative regulation of biological process; is a regulation of hemostasis
Regulates: negatively regulates hemostasis
Child terms with annotated genes: negative regulation of blood coagulation (41)
